# LRL_320, allen brain

Organism: Homo sapiens
Source: Human Reference Atlas ASCT+B tables
Organ: allen brain
References: Siletti, Kimberly et al. 2022. "Transcriptomic diversity of cell types across the adult human brain." bioRxiv. https://doi.org/10.1101/2022.10.12.511898; https://doi.org/10.1101/2022.10.12.511898

Gene markers (3):
- SYT10 (synaptotagmin 10)
- TINAG (tubulointerstitial nephritis antigen)
- THSD7B (thrombospondin type 1 domain containing 7B)

Located in: pons
